Organism: Mus musculus
Source: UniBind robust binding sites (part 1 of 5)
Method: ChIP-seq peaks with a well-placed motif match, within 1000 bases of a transcription start site; from most of the collection's experiments

Genes with a site, most supported first (14753):
Crem Arid5a Gm31812 Atg16l1 Fcgr4 Ifi204 Gm32250 Mir7671 Ccl12 Rnf213 Serpina3f Zbp1 Gbp7 Gbp2 ENSMUSG00000085295 Tmem140 Etv6 Ifitm3 Nsd3 Irf2 Gm16675 Shisa5 Casp8 Sbno2 Arl1
Gm4925 Ppm1h Stat2 Pnpt1 Irgm1 Ifi47 Cltc Irf9 Exosc4 Treml2 Prkce Tcf4 Ptpa Adar Nras Alpk1 Mob3c C1qb Oas2 Oas1a Ccdc126 Parp11 Lrrc51 Cox7a2 Gm37954
Usf1 Ifi207 Gm37800 Calhm6 Ranbp2 Lcp2 Rapgef6 Xaf1 Slfn5 Wfdc17 Gna13 Rps7 Gm49654 ENSMUSG00000113440 Gm49342 Pnp Gm37042 Rtp4 Cmtr1 Sting1 Ehd1 Gm14963 Cd274 Prpf18 Morrbid
Ogfr Gbp3 Tmem68 Tgs1 Gm44182 Gm16174 Gm44851 Lyrm1 Bst2 Icam1 Gtf2a2 Ly96 Il18rap Tor1aip1 Ifi206 ENSMUSG00000097742 Gm12185 Or2v1 Slfn8 Slfn10 4930417O22Rik Jmjd6 Mettl23 Ifi27 Wars1
Wdr25 Rnf44 Zfp456 Gm28041 Cast Rnf31 Psme2 ENSMUSG00000114980 Tars1 Soat2 Eif4a2 Iigp1 ENSMUSG00000076229 ENSMUSG00000117754 Slc15a3 ENSMUSG00000118027 Nmi B2m Elmo2 H4c14 Fcgr1 Bag1 Chmp5 Isg15 Sh3bp2
Art3 Wdfy3 ENSMUSG00000106492 Oas1c Oas1b Oas1g Samd9l Usp18 Akt2 Trim21 Trim34a Tspan4 Nlrc5 ENSMUSG00000097194 ENSMUSG00000054069 Nfat5 Mlkl Parp3 Rrp9 Uba7 Fzd7 Ctse ENSMUSG00000104509 Rnasel C230024C17Rik
Ifi211 Or10aa1 ENSMUSG00000112843 Gm48851 Rps26 Aftph Nlrp1c-ps Nme1 Nme1-nme2 Snf8 H3f3b Nup153 Zfp458 Zfp429 Il3ra Phf11d Dennd6b Prr13 Parp9 Dtx3l Runx1 H2-T24 Dcp2 Ndufv1 Batf2
Cpeb3 Pprc1 Atrnl1 Sppl2a ENSMUSG00000074629 ENSMUSG00000036381 Scamp3 Gm38227 Csf1 1700055D18Rik Tmem59 Tceanc2 Hnrnpr Gm43855 Ddx51 Noc4l Skap2 Gm44077 1600020E01Rik Tfpt Prpf31 Ppme1 C2cd3 Il18bp Trim12c
Trim30c Rps15a Nsmce1 Ddx60 Gm45418 Lsm4 Elmod2 Zfp1 Birc3 Zfp317 Dcaf1 Cish Gm2774 Csrp1 Pla2g4a Slamf8 Ifi213 Fbxo30 ENSMUSG00000097007 Zup1 ENSMUSG00000112082 Nabp2 Med7 Irf1 Ifi35
Gosr2 C130046K22Rik Taco1 ENSMUSG00000085255 Milr1 Lgals3bp Smc6 Gen1 Atxn7l1 Arf6 Tmem229b Lgals8 Sugct Mplkip Aoah Gm5086 Gm49095 Gm36738 Apobec3 Snu13 Lpp Crebrf Trem2 Smarca2 Gm27042
Ifih1 Arhgap1 Zfp408 Arhgap11a Asxl1 2500004C02Rik Cd40 Zmynd8 Pik3cd Gm16008 Fgl2 Tmem33 Gm40314 Gm42917 Trappc14 6330418K02Rik Psmg3 Gm26938 Gm15739 ENSMUSG00000106734 Ssbp1 Trbv1 Gm38276 Cd69 Gm43982
Trim30a Slc35e1 ENSMUSG00000097000 Lsm6 Farsa Nup93 Gm45805 Vwa5a Ubash3b Man2c1 Man2c1os Phip Myd88 Mrpl44 Ptprc Cfap126 Ifi205 1110002J07Rik Gm26576 Krr1 Ccm2 Pik3r5 Slfn9 Trim25 Psmd3
ENSMUSG00000085955 Tmem101 Gm11696 Nol10 ENSMUSG00000114024 Id2 Cmpk2 Nampt ENSMUSG00000052673 Gm47196 ENSMUSG00000053499 Plk2 Tcstv4 Anxa7 Dcp1a Pnp2 Psme1 Tpt1 Gm4285 Epsti1 Plec Parp10 Mcrs1 1700120C14Rik Gm5475
Atp6v1a Mx2 Efhb Epb41l4aos Gm23639 Poli Gm5692 Fam111a Rbck1 Col15a1 Scp2 Nsun4 Ccnl2 Zfp513 Tbc1d14 Cox18 Gbp9 Oas3 Gm43069 ENSMUSG00000108060 Kdm5a C1rl ENSMUSG00000105415 ENSMUSG00000052749 Trim30d
Pgghg Irf7 Gm45542 Tlr3 Ap1g1 Pml Cgas Azi2 Mrpl30 Mitd1 Sp100 Gm17017 Mndal Psen2 Adat2 Pex3 Aig1 Ncoa7 Gadd45b Ublcp1 Gm5431 Tgtp2 Nlrp1b Pak1ip1 A730081D07Rik
Zfp58 Atg10 Wdhd1 Socs4 Gm49150 Ccdc25 Vps28 Dynlt2b Birc6 Taf4b Fam53c Fem1c Mppe1 Zdhhc6 Vti1a Il1rn Coq4 Trub2 Rbm45 Gm13905 Xrn2 Samhd1 Slc7a11 Gpatch4 Mir8099-1
Ctss Mov10 St7l Capza1 F3 Gm43823 Mcub Ints12 Gstcd Asph Ythdf2 Ube2j2 Il6 Oasl2 Ubl3 Stmp1 Ubn2 Parp12 4930599N23Rik Agk Tet3 Gm15856 Ltbr Ferry3 Klrk1
Pld3 Gm44860 Rps3 Snord15a Pgap2 Atxn2l Eif4ebp1 Gm32568 Tmem208 Fbxl9 Cog8 Nip7 Glg1 Wwox Arih1 Myo5a Csrnp1 Nop58 Sp110 Gm16094 A630001G21Rik Ifi208 Ifi203 Gm31728 Rmnd1
Dcph1 ENSMUSG00000019865 Vta1 Tnfaip3 Crybg1 ENSMUSG00000075162 Snrpd3 Gucd1 Gstt2 Gm12195 Ankfy1 Lgals9 Stat5b Tshr Cep128 1700064M15Rik Vrk1 Tent4a Poc5 Prmt5 Dgkh Pibf1 Dis3 Gm17035 Gpr84
Lsg1 D16Ertd472e Synj1 Mpc1 Spsb3 Nubp2 Cd14 Lars1 Tcerg1 Tcirg1 Mpeg1 Pum3 Cutc Cox15 ENSMUSG00000117848 Dclre1c Rexo4 Slc2a6 ENSMUSG00000108210 Zeb2 Zeb2os Cd302 Gm22606 Lmo2 Ubr1
Manbal Slc9a8 Ca13 Sema4a Dennd4b Psmd4 I830077J02Rik Slc39a8 Tmem67 Dnaja1 Mir207 Tdrd7 Abca1 Pde4b Tmem222 Fastk Utp3 Gm43302 Gbp6 Snrnp35 Rbm28 Lncpint Zc3hav1 Ppm1k C87436
ENSMUSG00000101655 Isy1 C1s1 Gm43635 Clec2d Crebl2 Ppp1r12c Isoc2b Zfp383 Plekha4 Ints4 Gm22504 Bola2 Slx1b Hsd3b7 Fus Zfp866 Atp13a1 Jak3 Edc4 Srpra Foxred1 Gm16096 Neil1 Atp7a
Vwa3b Ccdc93 Ptgs2os2 Klhl20 Gm37033 Rpl21-ps1 Spata17 Gpatch2 Tbpl1 LOC139637970 Cdk19 Ascc3 Man1a Gm16998 Txnrd1 Gns B4galnt1 Rtn4 Stat3 Rundc1 Gm27029 Ptges3l Hexim1 Taf1b Pik3cg
Psen1 Adck1 Gm5655 Nrde2 Rin3 Elmo1 H3c6 E2f3 Ripk1 Serpinb6a Clptm1l Rasa1 ENSMUSG00000089940 ENSMUSG00000114656 Pbrm1 Mrpl52 4931414P19Rik Tinf2 Gm49067 Nup58 ENSMUSG00000114998 Spag1 Gm10384 Gm8705 Ptk2
Gm49066 Slc45a4 Gfus Csf2rb ENSMUSG00000005983 Ift38 ENSMUSG00000103481 Gm11146 Cfap298 ENSMUSG00000116607 ENSMUSG00000085705 Rab5a Eif2ak2 Rbm27 Gm4013 ENSMUSG00000118101 Ubxn1 Tut1 1110059E24Rik Abhd17b Ifit3 Ifit1 Ifit1bl2 Marchf5 Shoc2
Bbip1 Tbc1d13 Gm13556 Tank Cst3 Stx16 Crtc2 ENSMUSG00000093507 Bcl10 Akna Mysm1 ENSMUSG00000086251 Khdrbs1 Epb41 Insig1 Gm26608 Oasl1 Gm13822 Denr Pdap1 Bud31 Tfec Hnrnpa2b1 ENSMUSG00000088832 Gm44439
Calm3 Rps19 Gsk3a ENSMUSG00000108783 Vrk3 Zfp473 Atp10a Eif3f Cln3 Tmem219 ENSMUSG00000064429 Lig4 Txnl4b Dhx38 Osgin1 Trappc2l Galns Yipf2 Timm29 Hmbs Il18 ENSMUSG00000097111 Dpp8 Gm17040 ENSMUSG00000088278
Nono Mid1 G530011O06Rik Inpp4a Mgat4a Ccdc150 Bard1 Zfp142 Bcs1l Trip12 Fbxo36 Dusp28 Gin1 Ppip5k2 Clasp1 Gm37772 Snrpe ENSMUSG00000077516 Ncf2 Nuf2 Nvl Cnih4 Mtfr2 Gm48061 Gm5950
Ppa1 Rps15 Gm34983 Actr2 Rab1a Uqcrq Irgm2 Specc1 Ubb ENSMUSG00000087120 Gm28180 Gm17268 Ccl3 Coasy Rpl27 Nbr1 Arhgap27 Asxl2 1110002L01Rik ENSMUSG00000113587 Rsad2 Jkamp L3hypdh Abcd4 Serpina3g
C230035I16Rik Zfp759 Rsl1 Zfp455 ENSMUSG00000113631 ENSMUSG00000086124 Ngdn ENSMUSG00000090881 Nuggc Selenop Eny2 Nudcd1 Txn2 Chkb ENSMUSG00000079242 Gm44502 Wdr27 1600012H06Rik Isoc1 Napg Ms4a6d Gm47242 Gm37851 Orc4 Mbd5
Itga4 Knl1 Rmdn3 Ino80 Gm14120 H13 Commd7 Gm14321 Fcrl1 Arhgef2 Selenbp1 Tlr4 Rraga Hacd4 ENSMUSG00000095676 Rpa2 Stx12 Ubr4 Kctd10 Ube3b Orai1 ENSMUSG00000106555 Sbno1 ENSMUSG00000099144 Bcl7b
Cnot4 Clec4a2 Cops7a Zfp384 Sult6b2 2310022A10Rik Map4k1 Eif3k Zfp568 Pih1d1 Aldh16a1 Nucb1 Ppp1r15a Spty2d1 Gm32031 Mrpl48 Anapc15 Fhip1b Arl6ip1 Apobr Shcbp1 Abhd13 Trappc11 Nod2 Gm45640
Atp5mg Pdcd7 Rsl24d1 Cnot10 Ccr1 Tpp2 Fastkd2 Mdh1b Mettl21a Gm28982 Dock10 Sp140 Ikbke Selp Atf6 ENSMUSG00000053925 Fcrlb Tomm40l Pigm Rps12 Gm23130 Timm13 Washc4 Plek Igtp
Akap10 Adap2os Taf15 Ptrh2 ENSMUSG00000085586 ENSMUSG00000093004 Dhx8 Hexim2 Rab15 Trip11 ENSMUSG00000093579 Serpina3i Rps23 Setdb2 Wbp4 Gpr18 Ift27 Gm49694 Rbx1 Gm49437 ENSMUSG00000116506 Tfap4 Socs1 Mzt2 B4galt4
Tiam1 Fem1a Adgre1 Ankhd1 Iigp1c Gm4841 F830016B08Rik Gm50237 Unc93b1 Eif1ad Banf1 Cdca5 Zfpl1 Sdhaf2 Cpsf7 Ifit1bl1 Nfkb2 Taf5 ENSMUSG00000092966 Itprip Csf2ra Nudt5 Cdc123 Pdss1 ENSMUSG00000069136
Gpr155 ENSMUSG00000087176 Wipf1 Ift70b Harbi1 Atg13 Alkbh3 Zfp106 Ap4e1 Snrnp200 1810024B03Rik Gyg1 Mir3092 Ccnl1 Gm37305 Prcc Muc1 Slc39a1 Setdb1 Gar1 Lmo4 Ifi44 Dpy19l4 Virma Nipsnap3b
Smim12 Pigv ENSMUSG00000101493 Dffb Cep104 Nadk Babam2 Stx18 Rbm47 Nfxl1 Gm43717 Srd5a3 Nup54 Ncf1 Gm42731 Trim56 Tmem209 Mrps33 Herc6 Ino80b Mtmr14 H4c16 Gm43969 Zfp628 Zfp524
Fiz1 Gm44973 Bbc3 Rtn2 ENSMUSG00000086184 Ctu1 Nr1h2 Isg20 Polg ENSMUSG00000108599 Whamm Picalm Xpo6 Cd2bp2 Zfp696 Ifitm6 Tmem192 Katnb1 Psmb10 Casp12 ENSMUSG00000059658 Chordc1 Zfp560 ENSMUSG00000110910 Kri1
Gm47633 Dnajc13 Gm37563 Rpl29 Usp27x Gm14379 Ebp Cybb Cfp Las1l Nox1 Gla Hnrnph2 Nrp2 Slc41a1 Rab29 Gm37045 Scyl3 Nectin4 Arhgap30 Alyref2 ENSMUSG00000094668 Sgk1 Prdm1 Ndufs7
Ttc41 Ndufa12 Pik3ip1 Gm12592 Rnf185 8430429K09Rik Dbnl G3bp1 Nlrp3 Trpv2 Heatr6 Znhit3 Vmp1 Nr1d1 Nol11 Arsg Slc16a6 Exoc7 Mia2 Fbxo33 Rhoj Fntb Ubr7 Gm20604 Gon7
Gm28051 H4c3 Cenpp Nol8 Naa35 Zfp87 Gm26965 Zfp729a ENSMUSG00000114923 Dhfr Arf4 ENSMUSG00000090861 Dad1 Abhd4 Phf11b Med4 Ubac2 ENSMUSG00000102112 Slc25a32 Dcaf13 Atad2 Enthd1 Pcbp2 Ciita Alg3
Eef1akmt4 Eef1ece2 Itgb5 Gm49662 Hcls1 Mrpl39 Gm50433 Antkmt Atp6v0e ENSMUSG00000002250 Daxx Tap1 Psmb9 Rpl7l1 Ccnd3 Fer Nlrc4 Cdkl4 Gprasp3 Osbpl1a Cep120 Slc66a2 Zfp407 Tmx3 Klf9
Ifit3b Entpd1 Cstad Ciz1 Gm37169 ENSMUSG00000084938 4930555B11Rik Rbms1 Cers6 Gorasp2 Gm26558 Prkra Clp1 Fnbp4 Acp2 ENSMUSG00000086206 Serf2 Eif6 Gm16098 Cnbd2 Scand1 Norad ENSMUSG00000083436 Nceh1 Gm37170
Ift80 Smc4 Pdcd10 Vps45 ENSMUSG00000085558 Smim8 Smc2 Smc2os 0610043K17Rik Ndc1 Mecr Srsf4 Vps13d Hadha Hadhb Rbks Gm26725 Ociad1 Mrpl1 Ywhag Ccz1 ENSMUSG00000093856 N4bp2l2 Rfc3 Hnrnpf
Rad52 ENSMUSG00000097831 Clec12a Tarm1 ENSMUSG00000093153 Snrnp70 Fanci Ap3s2 ENSMUSG00000097699 Fes 2310010J17Rik Fam168a Kif22 Gm44674 Nrg1 Frg1 Gtpbp3 Hook2 Gm45774 Cog4 Sf3b3 Znrf1 Irf8 Rbm34 Mmp13
Cbl Vps11 Pih1d2 Nkapd1 Psma4 AY074887 Hmg20a Peak1 Slc17a5 Gm26797 Tcea1 Kansl3 Actr3 Mdm4 Gm29257 Zbed6 Zc3h11a Rgs18 Tor3a Suco Fcer1g Cd244a Ncstn Copa Ifi209
ENSMUSG00000086350 Cox20 Sde2 Cr1l Lilrb4a Dnajb12 Tpgs1 Ccdc59 Mettl25 Glipr1 Thap2 Zfc3h1 Rap1b Pan2 Osm Sec61g Pno1 Dnaaf10 C1d ENSMUSG00000082750 Tgtp1 Gm27194 Nlrp1a Flot2 Rffl
ENSMUSG00000095969 Cdk5rap3 D030028A08Rik Tbkbp1 Fbxl20 Tlk2 Mtnap1 Vcf1 Prpsap1 Ttc32 Scfd1 Mis18bp1 Timm9 2700049A03Rik Slc38a6 Churc1 Atp6v1d Eif2s1 Slirp ENSMUSG00000079036 Atp5mj Zscan12 Serpinb9 Nqo2 Dek
Grk6 Hnrnpa0 Zfp457 Zfp595 Msh3 Gfm2 Nsa2 Map3k1 ENSMUSG00000085204 ENSMUSG00000114361 Il6st Cep15 Gm49355 Pde12 ENSMUSG00000096052 Mir7672 Nek4 Wdfy4 Psmc6 Samd4 Mtmr9 Dok2 Sugt1 Rpl37 ENSMUSG00000088749
Utp23 Gm22488 Gm36245 Smarcd1 Aaas Gm36246 Hapstr1 Rrn3 Top3b Mx1 Mrpl18 Tcp1 Zfp945 BC051226 Psmb8 Dxo Whr1 Cenpq Mmut Cul7 Yju2 Gm16712 Rab18 Ino80c Wdr36
Srp19 Ark2n ENSMUSG00000056682 Gm50209 Ppp2r5b Prpf19 Jak2 ENSMUSG00000089397 Pi4k2a Upf2 Gm25541 Gm13421 Ralgds Rbm43 Zdhhc5 Kbtbd4 Ndufs3 Ap5s1 Mkks Slx4ip Gm56450 Smim26 Zfp1001 Bcl2l1 Cdk5rap1
Rbm39 Ctnnbl1 Prex1 Tpd52 Fbxw7 Pi4kb ENSMUSG00000106227 Cyb561d1 Tmem167b Dnttip2 Cenpe Rpf1 Lrrc41 Uqcrh Zmpste24 Sf3a3 Csf3r Mul1 Aurkaip1 Sdf4 B3galt6 Psmc2 Dnajc2 Nub1 Gbp8
Gbp4 Pheta1 ENSMUSG00000104719 Camkk2 Gm43684 Chchd2 Fis1 Plod3 Znhit1 Zfp113 Gpr146 Uspl1 Mm2pr Gcc1 Hibadh Arhgap25 Gm44198 Apobec1 Ing4 Gm44597 Mrpl51 Ncapd2 Mgst1 Lair1 Zfp444
Nop53 ENSMUSG00000093249 Gemin7 Zfp84 Nosip Prrg2 Gm45206 Vps33b Ctsc Clns1a Rsf1os2 Nupr1 Mrps31 Gm45453 Rwdd4a Ap1m1 Lyl1 Dok4 Mir1957b Cwf19l2 Shfl Usp3 Sltm Tcf12 Ibtk
ENSMUSG00000103715 Rbm3 Rbm3os Uxt A230072C01Rik Mbtps2 Hspd1 Hspe1 Ppil3 Nif3l1 Ikzf2 Sh3bp4 Ralb Slc35f5 ENSMUSG00000099959 F730311O21Rik Gm26979 Swt1 Trmt1l Dhx9 Rc3h1 Pbx1 Ndufs2 Ufc1 Igsf8
Abracl Gm48065 Dohh Ncln Polr3b ENSMUSG00000097309 Stat6 Ap1b1 Ppp4r3b ENSMUSG00000086725 Thg1l Trim41 Gabarap Gm11196 Wsb1 Suz12 Tefm Slfn3 Lrrc59 Snx11 Pnpo Mrpl10 Lrrc46 Polg2 Rpl38
Cd300a Reno1 Dus1l Wdr45b Qtgal 9330151L19Rik Gm49383 Psma3 Gm39473 Gm47943 Gpatch2l Cpsf2 Ndufb1 ENSMUSG00000076030 Wrnip1 Prpf4b ENSMUSG00000113170 Gm28557 Tmem167 Xrcc4 Tent2 Aggf1 Gm35215 Cdk7 Gmfb
Supt16 ENSMUSG00000097533 Tgm1 Rnaseh2b ENSMUSG00000114446 Lpar6 Tbc1d4 Cct5 Atpsckmt Oxr1 Cyrib Chrac1 Pced1b Pfkm Senp1 ENSMUSG00000097150 Smagp Zc3h7a Ncbp2 Ncbp2as2 Zfp148 1700007L15Rik Cox17 ENSMUSG00000095464 Nfkbiz
Nsun3 ENSMUSG00000116582 Ifnar2 9530082P21Rik Prss22 Wdr24 Cuta Tapbp Gm19412 1110038B12Rik Gm25744 ENSMUSG00000090556 Gm20517 Bysl Med20 Gm17133 Gm49909 Myl12a Ndc80 Mettl4-ps1 Galm Taf7 Tmed7 Eif1a Tnfaip8
Fbxo38 Spink10 Malt1 Rpl17 Snord58b Mrpl21 Ighmbp2 Ccdc86 Ms4a7 Zfp518a Mir8092 Rrp12 Frmd4a Urm1 Tor1a Zbtb6 Psmb7 ENSMUSG00000098566 Hipk3 ENSMUSG00000082044 Gm5535 Aar2 Rab5if Gm38335 Mrpl24
Ltap1 Ubap2l Gm53012 Snapin ENSMUSG00000084846 Polr3gl Gm5544 Gm15471 Ddx20 ENSMUSG00000088185 Sass6 Trmt13 Rpl34 Gm42997 Rps20 Gm24016 Sdcbp Ufl1 Akirin2 Zcchc7 Txndc12 Kti12 Elovl1 Gale Akap9
Gsap Prkag2 AI839979 Gm24003 Slbp ENSMUSG00000106834 Rnf4 Rhoh 2010109A12Rik Ccni Ccng2 Cops4 ENSMUSG00000087786 Gtpbp6 Lhfpl7 Tchp Vps29 Rad9b Gm15747 Gtf2ird2 Mir7228 Ccl24 Ssc4d Rasa4 4933404O12Rik
Ints1 Gng11 Tes Gm17034 Xpc Lsm3 Tmcc1 Gm5112 Clec4a1 Gapdh Pyroxd1 Zfp94 Proser3 Gramd1a ENSMUSG00000104113 Cd33 Zfp719 1700008O03Rik Sphk2 Rpl18 ENSMUSG00000087896 Rab6a Xntrpc Xndc1 Or52b3
Wdr11 Gm21769 Adam9 Msr1 Marchf1 Slc18a1 Gm45778 Wdr83 Wdr83os Gm45746 Maml2 Med17 Lrrc49 Polr2m Gdi1 Tab3 Pdk3 Eif2s3x Rlim Ribc1 Smc1a Kdm5c ENSMUSG00000097797 Adhfe1 Sgk3
Eloc D030040B21Rik Uggt1 Cox5b Wdr12 Ddx18 Ccnt2 2900009J06Rik Rgs1 Cacybp 4933417C20Rik 2810442N19Rik ENSMUSG00000101746 Esr1 Gm49339 Lilrb4b Supv3l1 4930507D05Rik ENSMUSG00000112623 Adat3 Scamp4 Rab3ip ENSMUSG00000112627 Rpl41 Pa2g4
Lrrc75a Mmgt2 Zfp287 Rpl26 Cd68 Polr2a Pitpna Nufip2 Spag9 Fbxo47 Gm11630 Nt5c Sgsh Slc26a11 Crppa ENSMUSG00000091007 G2e3 Gm35135 Klhl28 Togaram1 Max Brf1 Heatr1 Hfe Eef1e1
Gm47602 Slf1 2210408I21Rik Ssbp2 Erbin Sec24c Polr3a Ptger2 Hnrnpc Ccar2 Sorbs3 Elf1 Gm34589 Tmtc4 Angpt1 ENSMUSG00000097805 Tmem184b Tomm22 Smdt1 Poldip3 Rnu12 Zfp740 Pfdn5 Pmm2 Tmem186
Gm1600 Gtpbp8 Gm49604 Ppp2r1a Gm49761 Tedc2 Ciao3 Ergic1 ENSMUSG00000092219 Tfeb Sema6b Plin3 Tnfsf9 Gm11110 Gm19689 Rhoq Snx2 Mbd2 ENSMUSG00000087838 Fibp Prdx5 Eml3 Rom1 Incenp Mir6993
Fra10ac1 Sec16a Gtf3c5 Fubp3 Nup214 Rpl35 Gm13470 Dnajc24 ENSMUSG00000074981 Aqr Bloc1s6 Bloc1s6os Dtwd1 Fam227b Gabpb1 ENSMUSG00000098024 Usp50 Polr1b ENSMUSG00000086637 AU019990 Snrpb2 Oser1 ENSMUSG00000099632 Mocs3 Dpm1
ENSMUSG00000093752 Rps21 Mir3091 Ythdf1 Them4 Snx27 Mcl1 Sec22b Gm15999 Notch2 ENSMUSG00000085754 Agl Nbn Itgb3bp Arid1a Slc4a1ap Supt7l Gm43852 Gm40304 Gm33370 Aff1 Pitpnb ENSMUSG00000099219 Gm27680 Prkab1
Gm42907 Gtf2h3 Eif2b1 Abhd11 Pop7 9130604C24Rik Tnrc18 Tnpo3 Casp2 ENSMUSG00000099068 Aup1 Htra2 Emc3 Fancd2 Raf1 ENSMUSG00000107994 Rpl32 ENSMUSG00000042087 Bms1 Gm16556 Cdca3 Usp5 Ergic2 4732416N19Rik Polr1g
Ppp1r37 4732471J01Rik Hnrnpul1 Gmfg AI987944 Gm17102 Rps17 Rnf121 Rhog Trim5 Itpripl2 ENSMUSG00000053358 Dctn5 Palb2 Xab2 Pet100 Gm45412 Wrn Cyp4v3 Naf1 Usp38 Noazfp Rnaseh2a Psme3ip1 Rspry1
Psmd7 Aars1 Kars1 Terf2ip Nup133 Gm45890 Zfp26 Ccdc15 Msantd2 Gm47198 Ptpn9 Trip4 Dbr1 Stag1 Mrpl3 Gpx1 Arih2 Cdc25a Ubp1 Cmtm6 Cmtm7 Fyco1 Otud5 Cysltr1 Morf4l2
Snhg6 Ptp4a1 Mrps9 Eef1b2 Ndufs1 Mff ENSMUSG00000097564 Gm16092 Gm7592 Gm55258 Glrp1 Pign Serpinb12 Tsen15 Cenpl Dars2 Mettl13 ENSMUSG00000091993 Slamf1 Tfb2m Cnst Itpkb ENSMUSG00000055676 Gm37095 Stx11
Ahi1 Jmjd1c Egr2 Gm47015 Rtcb Tmbim4 Tbk1 Sros1 Ddit3 ENSMUSG00000092384 LOC139637967 Timeless Il23a Cnrip1 Slu7 Galnt10 Clec10a Crk Nsrp1 Mir423 ENSMUSG00000083161 Slfnlnc Usp32 Cdk12 Dhx58
Arhgap27os3 Smarcd2 Sumo2 Mfsd11 Srsf2 Narf Dnmt3a Sypl1 4933406C10Rik Psma6 Plek2 Srsf5 ENSMUSG00000112880 Fos ENSMUSG00000101862 Tasor2 Ggps1 ENSMUSG00000104750 H3c7 Exoc2 ENSMUSG00000056257 Ippk Gm17039 Gm28044 Zfp953
ENSMUSG00000044081 Zfp65 Dph3 Oxnad1 Phf11a Cab39l Kbtbd6 Commd6 Gpr180 Emc2 Gm10373 Eef1d Tigd5 Mroh1 Rangap1 Naga Tspo Tmbim6 Gm18334 Ube2l3 ENSMUSG00000116946 Iqcg Rpl35a Timmdc1 Samsn1
Gm10791 Ifnar1 Tagap Rps18 Vps52 H2-T22 Gm6034 Trim26 Clpp Gemin6 Calm2 Wac ENSMUSG00000117505 Zfp35 Iws1 Smim3 Txnl1 Nedd4l Atp9b Efemp2 Vps51 Eef1g Fas Hhex Mindy3
Stam Stamos Arl5b Nsun6 Abi1 Acbd5 0610009E02Rik Dpm2 Nr6a1 Ppp6c Scrn3 Cirsr Sestd1 Iftap Spg11 Shld1 Thbd 5430405H02Rik Rbl1 Zfp335 ENSMUSG00000087684 Helz2 ENSMUSG00000102510 P2ry12 ENSMUSG00000087902
Rps3a1 Gm37933 Pygo2 Gm43351 Ube2d3 4930539J05Rik Pnisr Fam219a Dnai1 Atosb ENSMUSG00000098518 Prpf4 Cdc26 Haus6 Pgm1 Efcab14 Urod Hectd3 Cap1 Cd52 C1qc Abcb1b Gm5106 Preb Tnip2
Tmem156 Gm33100 Mrps18c Helq Gm43511 Slc15a4 Gm43474 Sfswap ENSMUSG00000104873 Rabgef1 Rfc2 Polr2j Spdye4b Rbak Gtf3a Pomp Bet1 Sdhaf3 Gm26774 ENSMUSG00000043340 Gm42547 Zfp212 Nod1 Gm42889 Snora7a
Gm43863 Ccdc77 Grcc10 Rnu7 Ndufa9 Rad51ap1 ENSMUSG00000107946 Gpr19 2810454H06Rik Ddx47 Dmac2 Sertad3 Ech1 Klk1b11 Gm45135 Scaf1 Cd37 Chaserr Gm10160 Tomt Nup98 Tmem41b Zfp143 ENSMUSG00000073867 Ppp4c
Zfp668 Kat8 Gm44850 Tssc4 Mcf2l Cul4a Pcid2 6820431F20Rik Gins4 Golga7 Gm45242 Atp6v1b2 Map1lc3b Cep57 Fam76b Prdm10 4930517E14Rik Dcps Zpr1 Gm37842 Clk3 Rab8b Mindy2 ENSMUSG00000065037 C920006O11Rik
Eef1a1 ENSMUSG00000111839 Aste1 Nek11 Klhdc8b Ccdc71 Usp19 Ptpn23 Gm47095 Xiap Igbp1 Il2rg ENSMUSG00000092463 Vcf2 Kdm5d Vcpip1 Gm39590 Sema4c Eif5b Txndc9 Cnot11 Akap19 ENSMUSG00000089093 Gm26287 Stk11ip
Ndufa10 Hdlbp Dtymk Relch Vps4b Rnu4atac ENSMUSG00000107722 Uchl5 Ro60 Gm29170 Mr1 Gm7804 Kmo Cited2 Txlnb Rpf2 Mfsd12 1810014B01Rik Hsp90b1 ENSMUSG00000092686 Bltp3b Tmpo Nup107 Helb Mars1
Esyt1 Dnajc14 Slc35e4 Gm24000 Ppp3r1 Meis1 Cct4 Zfp62 Flcn ENSMUSG00000087249 Pemt Cox10 ENSMUSG00000087497 Zzef1 Cyb5d2 Slfn2 Brip1 Brip1os Supt4a Scpep1 Gm11541 Lasp1 Smarce1 Hap1 Atp6v0a1
Vps25 Psme3 Trim47 Socs3 Rab10 Laptm4a Erh Slc39a9 Numb Ddx24 Gm47650 Ccnk Setd3 Rcor1 Arid4b ENSMUSG00000085331 Riok1 Cage1 Ranbp9 Fam8a1 Rfesd Serinc5 Wdr41 Ankra2 Utp15
ENSMUSG00000114414 Gtf2h2 Pde4d Psmd6 Rtraf Ecd Fam149b Zswim8 Dusp13b Cpap Parp4 Arl11 Ptk2b Fndc3a Rimoc1 Gm2093 Card6 Gm20957 Spef2 Rpl30 ENSMUSG00000115685 Mtbp Mrpl13 Rnf139 Gm49356
Commd5 Gga1 Nol12 ENSMUSG00000080527 Lncppara Hdac7 Larp4 Nckap1l Trap1 Yars2 Parl Apod Il10rb Atp5po ENSMUSG00000087190 ENSMUSG00000116927 Lnpep Fpr2 Fpr3 Zfp947 Kctd5 Uqcc4 Ube2i Anks1 Hsp90ab1
4930542M03Rik Foxp4 Vapa Yipf4 Strn Gm22542 Epc1 Zfp24 Mocos Hars1 Hars2 Sf3b2 Gm50203 Slc25a45 Slc3a2 Gm50139 Gm50324 Tmem138 Cyb561a3 Pcgf5 Tctn3 Blnk R3hcc1l Gsto2 Smndc1
ENSMUSG00000117768 Gm37520 Gm37975 Trdmt1 Nelfb Uap1l1 Zdhhc12 Lrrc8a ENSMUSG00000100747 Ptges2 Tnfaip6 Hat1 Ift70a2 Itprid2 Slc39a13 ENSMUSG00000099470 Tmem87a Ganc AV039307 Ttbk2 Galk2 Tmem87b Gins1 Gnas Tnfsf10
Rpl22l1 ENSMUSG00000103827 Prkci Pik3ca Zfp639 P2ry13 Slc33a1 Gm24150 Gatb ENSMUSG00000085527 Khdc4 Gm43714 Gm15417 Rnf115 Polr3c Lrif1 Bank1 Gm9408 Eif4e Stpg2 Epha7 Map3k7 Dcaf12 Pars2 Ttc4
Rps8 Snord55 ENSMUSG00000094405 Hdac1 Txlna Med18 Tnfrsf1b Rpl22 Mrpl20 Rheb Gm43610 Agbl5 Tbc1d1 Lias Rpl9 Gm5108 ENSMUSG00000104955 ENSMUSG00000105826 Fam216a Gpn3 Anapc7 Baz1b Zfp655 Brca2 ENSMUSG00000097321
Asb4 Mdfic Serbp1 Sfxn5 ENSMUSG00000108574 Sec13 ENSMUSG00000092625 Tapbpl Rpl28 Ube2s Zfp865 Epn1 1810019N24Rik Dhx34 Mark4 Zfp260 Lsr Fam187b 2310002F09Rik 1700028J19Rik 2410002F23Rik Gm28496 Akt1s1 Tbc1d17 Mir707
E2f8 Zfp710 Eed E230029C05Rik Nars2 C230038L03Rik Lamtor1 Or51r1 Psma1 Polr3e Tnrc6a Mvp Phkg2 Gm28198 Zfp646 Armc5 Uros Bccip Bet1l Ric8a Gm45555 ENSMUSG00000087981 Tti2 Snord13 Asah1
Myo9b Haus8 Slc10a7 Rbmxl1 Gm45449 ENSMUSG00000118643 Mt1 Usb1 E2f4 Zdhhc7 A130014A01Rik Kdm4d Cwc15 AB124611 Zfp809 Tirap Ift46 Cadm1 Nxpe1-ps ENSMUSG00000095892 Rps27l Tmod3 Plscr1 Rassf1 Hyal2
Gm9917 Qars1 Ndufaf3 ENSMUSG00000103103 Cmc1 Gm17399 Ogt Ercc6l Armcx6 Gm1720 Tmsb4x Atp6v1h Mcm3 Slc11a1 Cops7b Eif4e2 Gm19582 Ugt1a7c Ube2f Septin2 Sept2 Ppp1r12b Cfh Gorab ENSMUSG00000104351
Adss2 Tlr5 Angel2 D730003I15Rik B230208H11Rik ENSMUSG00000097352 ENSMUSG00000045391 Gm18777 Gm31763 Pdxk Sirt6 Fbxo7 ENSMUSG00000097692 Gas2l3 ENSMUSG00000094523 ENSMUSG00000086499 Gm29585 Zc3h10 Znrf3 Rps27a Clhc1 Rufy1 Drg2 Tmem220 Cyb5d1
Naa38 Vps53 Nlk Zfp207 Ccl8 Gm48467 Pex12 Mrps23 Tmem100 ENSMUSG00000085578 4833417C18Rik Nfe2l1 Bahcc1 Cybc1 Atad2b Ddx1 Adam17 Gm49586 ENSMUSG00000096349 Gm3086 Prkch Med6 Mideas Gm10433 Gm48296
Gm48585 Gm25203 ENSMUSG00000102313 ENSMUSG00000102332 Gdi2 Wdr37 Gm48374 Gtpbp4 H4c1 BC005537 Bloc1s5 Gm47400 Mylip 4833439L19Rik Caml Zfp85 Srd5a1 Nsun2 Mef2c ENSMUSG00000042590 Oxsm Gm47794 ENSMUSG00000114352 Mapk1ip1l ENSMUSG00000114977
Gm49256 Oxa1l Tm9sf1 Gm49747 Cdadc1 Dleu2 Pinx1 Gtf2f2 Mir5130 Kctd12 Vps13b ENSMUSG00000116289 Zfat Trappc9 Eif3d Csf2rb2 Maff Rps19bp1 Zfp263 Naa60 Nubp1 Cebpd Ranbp1 Map3k13 1300002E11Rik
Gm15651 Ccdc50 Acap2 Mir3081 Rmp64 Atg3 Slc35a5 Tomm70a Morc3 Hlcs Gm21926 Psmb1 Zfp213 Zfp598 Luc7l Kifc5b Snrpc H2-K2 H2-DMb2 Vars1 Treml6 Mocs1 Tbc1d5 Ebi3 Ubxn6
Khsrp ENSMUSG00000097154 Srsf7 Ttc39d Prepl Camkmt Mettl4 2700099C18Rik Snrpd1 Pcdhgb5 Srfbp1 Phax Aldh7a1 Grpel2 1500015A07Rik Nars1 Gm23301 Epg5 ENSMUSG00000118373 Cfl1 Syvn1 Atg2a Ttc9c Ints5 Gm32256
Cdc37l1 Cstf2t Acta2 Gm47735 Noc3l Armh3 4930505N22Rik Mcm10 Mastl Pnpla7 Tsc1 Pkn3 Miga2 ENSMUSG00000085397 Prpf40a Gpd2 Dhrs9 Cdca7 Timm10 Cstf3 Tcp11l1 Spred1 Vps18 Ehd4 Trpm7
Anapc1 Zc3h6 Gm10762 ENSMUSG00000103532 Tmem230 Gm26227 Kat14 Pet117 Psmf1 Rpn2 Mroh8 Ift52 Rtf2 LOC118568483 Gm5150 Ttc14 Mccc1 Mccc1os Bltp1 Commd2 Serp1 Eif2a 4931440P22Rik Gfm1 Kpna4
1700113A16Rik Cct3 Tsacc Mtx1 Flad1 Tpm3 Gm23723 Gm43712 S100a3 ENSMUSG00000085956 Gabpb2 Gm16740 Bola1 Ptpn22 Cd53 Rnpc3 Mir1956 Gtf2b Coq3 Tln1 Creb3 Btf3l4 Nfyc Zmym6 Slc9a1
Mir5122 Gm13006 C1qa Nol9 Tas1r1 Plekhn1 Gm42660 Rint1 Galnt11 Gm43776 Slc5a6 ENSMUSG00000101678 Gtf3c2 ENSMUSG00000106950 Nop14 Grk4 Klf3 Atp8a1 ENSMUSG00000072852 Ankrd17 Sdad1 Sec31a Lin54 Galnt9 Chek2
Sart3 Ankrd13a Rnf10 ENSMUSG00000094377 Ppp1cc Ddx55 Prkrip1 Nxpe5 Mad1l1 Gm15408 Sem1 Smim30 1110019D14Rik Ssmem1 Braf Zfp398 Sh2d6 Nagk Snrnp27 Gm44418 ENSMUSG00000097693 1810044D09Rik Thumpd3 Gm43868 Gm44190
Atf7ip Gm44140 Ptpro Aebp2 Ipo8 2610017A05Rik Clcn4 Mir5620 Napa Clptm1 Gm44659 B9d2 Zfp850 Samd4b Fuz Gys1 Ruvbl2 Lrrc28 Slco3a1 Slco2b1 Pold3 Trim12a Gm15133 Gvin2 Ampd3
Far1 Eif3c Gm25579 Gm21984 Tial1 Gm32816 Ikzf5 Ptpre Gm45785 Pnpla2 Gm7461 Gm6410 Cars2 Ing1 2610005L07Rik Gm30329 Cnep1r1 Ciao2b Zfp90 Cyb5b Pkd1l3 ENSMUSG00000104484 Gm10722 Gm10720 Gm10717
Casp4 Mtmr2 Hspa8 H2ax ENSMUSG00000105072 Gm48853 Bud13 Csnk1g1 Bnip2 Gm28731 Copb2 ENSMUSG00000051074 Cep63 Anapc13 Trf Cdv3 Rad54l2 Manf ENSMUSG00000090207 Gm47097 Elf4 F9 Huwe1 Actr1b Asnsd1
Gm28551 Asdurf Clk1 Idh1 Smarcal1 Gm37738 Kdsr Ppfia4 Aspm Tpr Odr4 Acbd6 ENSMUSG00000049881 Rasal2 Mrps14 Sft2d2 Dedd Pea15a Fh1 Rab3gap2 Rrp15 ENSMUSG00000097784 Traf5 Gm26879 Adgb
Rab32 Gm40614 Gm26564 Traf3ip2 Gm16364 Qrsl1 Rtn4ip1 ENSMUSG00000112766 Rhobtb1 Cstb Polr2e Tcf3 Prdm4 Cradd Irak3 Rassf3 Ctdsp2 Ptges3 Myl6b Pym1 Selenom Morc2a Tug1 Polm Ddx56
Pttg1 Clint1 Xtbd1 Ube2b Gm12204 Rad50 Pigl ENSMUSG00000086677 Trp53 Eif5a Slc25a11 Rnf167 Phf12 Utp6 Dhrs11 4930502E09Rik Cox11 Stxbp4 Utp18 Mbtd1 Mrpl27 Eme1 Slc35b1 Gm29477 Socs7
Eif1 Tmub2 Eftud2 Dnaaf19 ENSMUSG00000106014 Kansl1 Map3k3 Cep95 Ddx5 Cd300lf Grb2 Acox1 Ten1 Sphk1 Usp36 Mrpl12 Eapp Trmt5 Zfp36l1 ENSMUSG00000113776 Vipas39 Sptlc2 Ptpn21 Efcab11 Tdp1
Btbd7 Serpina3h Tmem179 Mir1896 Cdkal1 Gm47709 Gm47730 Gm47754 Ddx46 Zfp874a Gm38307 Exoc3 Zfp825 Gm49763 ENSMUSG00000114554 Cwc27 Srek1ip1 Gm15326 4833420G17Rik Nudt13 Dennd6a Eaf1 Mettl6 Gm49029 Acin1
1700123O20Rik Cryl1 Trim35 1700001G11Rik Cog3 4930432J09Rik Abcc4 Gm22379 Nup155 Nadk2 Cox6c Lratd2 ENSMUSG00000097493 ENSMUSG00000093387 Sharpin Maf1 1110038F14Rik Tnrc6b Aco2 Phf5a Kansl2 Tuba1c Tmt1a Cela1 Gm20695
Ubald1 Gspt1 Mir1945 Prkdc Mcm4 Cdc45 Ufd1 Klhl24 Senp5 Nrros Pcyt1a Pros1 Gm49226 Rcan1 ENSMUSG00000023795 Scaf8 Rsph3a Gm1604a 4930452A19Rik Riok2 Gm53028 Rps2 Snora64 Snora78 ENSMUSG00000090101
Itpr3 Srsf3 Gm16196 Cdkn1a Tap2 Gm20496 Cfb H2-D1 Ppp1r11 Pex6 Cnpy3 Rpl36 A930002H24Rik Gm50020 ENSMUSG00000088804 ENSMUSG00000118045 Dym Kmt5b Chka Cox8a Fen1 Tmem258 Osbp Mrpl43 Twnk
Poll Dpcd Dclre1a Nhlrc2 Cdnf Msantd7 Hspa14 Pfkfb3 Ankrd16 Fbh1 Apbb1ip Yme1l1 Ndor1 Tmem203 Surf2 Surf1 Wdr5 Lhx2 Dcaf17 Mettl8 Hnrnpa3 Gm24574 Psmc3 Gm13778 Accs
Hsd17b12 Traf6 Phgr1 Spata5l1 Ubox5 Fastkd5 Sec23b 3300002I08Rik Tpx2 ENSMUSG00000082283 Zfp335os Trp53rkb Uckl1 Mynn Anxa5 1810062G17Rik Mir7009 Afg2a Nudt6 Dhx36 Msto1 S100a6 Aph1a Wdr77 Atp5pb
Gm42890 Sec24d Dapp1 Gbp5 Kyat3 Sh3glb1 Ctbs Prkacb Cpne3 C9orf72 ENSMUSG00000084828 Tomm5 Trmo Tnfsf15 Dmac1 Rps6 Tmem69 Gm26330 Gm23845 Fam76a Clic4 Rcc2 Fblim1 Zfp933 Noc2l
Pmpcb Pisd Lcorl Gbp10 Tfip11 Iscu ENSMUSG00000096243 Fbxw8 Arpc3 Ncor2 Gnb2 Mospd3 ENSMUSG00000105408 Zkscan1 Hsph1 Atp6v1f Malsu1 Mindy4 Rpia Eif2ak3 Kdm3a Retsat Elmod3 Cct7 Pradc1
Gm20705 Arl8b Clec4a3 ENSMUSG00000030337 Magohb BC049715 Gm44013 Amn1 Gm45069 Kptn Mill2 ENSMUSG00000097266 Gm44698 Zfp428 Megf8 Ccdc97 Fbl ENSMUSG00000109015 Catsperg1 Yif1b Zfp74 Hpn Gpatch1 Rpl13a Gtf2h1

Transcription factor: Stat1 (signal transducer and activator of transcription 1)
